# sppl2b

Organism: Homo sapiens
Source: Harmonizome dataset GeneRIF Biological Term Annotations
Set type: biological term
Association: gene-biological term associations from literature-supported statements describing functions of genes
Measurement: association by literature curation

signal peptide peptidase like 2B. This gene encodes a member of the GXGD family of aspartic proteases. The GXGD proteases are transmembrane proteins with two conserved catalytic motifs localized within the membrane-spanning regions. This enzyme localizes to endosomes, lysosomes, and the plasma membrane. It cleaves the transmembrane domain of tumor necrosis factor alpha to release the intracellular domain, which triggers cytokine expression in the innate and adaptive immunity pathways. Multiple transcript variants encoding different isoforms have been found for this gene. [provided by RefSeq, Jul 2008] (NCBI Entrez Gene Database, 56928)

Genes (6):
ADAM10, ITM2B, SPPL2A, SPPL2B, SPPL3, TFRC
